Curated Gene Ontology annotations of one organism
Evidence codes: ISS sequence or structural similarity

glycerol kinase activity (molecular function, GO:0004370)
- glpK (Glycerol kinase): enables, ISS

transaldolase activity (molecular function, GO:0004801)
- tal (Transaldolase): enables, ISS

glycerol metabolic process (biological process, GO:0006071)
- glpK: involved in, ISS

Organism: Marinobacter nauticus VT8
